GO0005681 spliceosomal complex
Mus musculus, miEAA, miRWalk GO mature

microRNAs (29):
- mmu-let-7b-5p
- mmu-miR-124-3p
- mmu-miR-133b-3p
- mmu-miR-136-5p
- mmu-miR-149-5p
- mmu-miR-155-5p
- mmu-miR-15a-5p
- mmu-miR-181a-5p
- mmu-miR-190a-5p
- mmu-miR-19b-3p
- mmu-miR-1a-3p
- mmu-miR-223-3p
- mmu-miR-24-3p
- mmu-mir-28a
- mmu-miR-28a-5p
- mmu-miR-297a-5p
- mmu-miR-301b-3p
- mmu-miR-30e-5p
- mmu-miR-324-3p
- mmu-miR-340-5p
- mmu-miR-34b-5p
- mmu-miR-362-5p
- mmu-miR-425-5p
- mmu-mir-505
- mmu-miR-505-3p
- mmu-miR-541-5p
- mmu-miR-758-3p
- mmu-miR-7b-5p
- mmu-miR-9-5p
